defense response to virus (GO:0051607)
Homo sapiens, miEAA, GO Annotations indirect mature

microRNAs (1461):
hsa-miR-518f-5p, hsa-miR-338-3p, hsa-miR-5186, hsa-miR-4652-3p, hsa-miR-4795-3p, hsa-miR-642a-3p, hsa-miR-4687-5p, hsa-miR-4640-3p, hsa-miR-221-5p, hsa-miR-1343-3p, hsa-miR-1287-3p, hsa-miR-1915-5p, hsa-miR-99b-5p, hsa-miR-381-3p, hsa-miR-124-3p, hsa-miR-4780, hsa-miR-3132, hsa-miR-5004-5p, hsa-let-7f-5p, hsa-miR-6860, hsa-miR-655-5p, hsa-miR-6736-3p, hsa-miR-4421, hsa-miR-200c-3p, hsa-miR-4300,
hsa-miR-4739, hsa-miR-890, hsa-miR-875-3p, hsa-miR-147a, hsa-miR-377-5p, hsa-miR-192-3p, hsa-miR-655-3p, hsa-miR-6741-3p, hsa-miR-16-1-3p, hsa-miR-6769b-3p, hsa-miR-34b-5p, hsa-miR-487a-5p, hsa-miR-6781-5p, hsa-miR-6887-3p, hsa-miR-942-3p, hsa-miR-6510-5p, hsa-miR-4704-3p, hsa-miR-320a-3p, hsa-miR-450b-3p, hsa-miR-939-3p, hsa-miR-4685-5p, hsa-miR-4509, hsa-miR-6722-3p, hsa-miR-595, hsa-miR-4428,
hsa-miR-199a-5p, hsa-miR-502-5p, hsa-miR-3158-5p, hsa-miR-3688-5p, hsa-miR-196a-5p, hsa-miR-6134, hsa-miR-548av-5p, hsa-miR-5787, hsa-miR-6873-3p, hsa-miR-8062, hsa-miR-3974, hsa-miR-3938, hsa-miR-508-5p, hsa-miR-199b-3p, hsa-miR-4649-5p, hsa-miR-3689d, hsa-miR-451b, hsa-miR-15a-5p, hsa-miR-4677-5p, hsa-miR-6129, hsa-miR-4719, hsa-miR-511-3p, hsa-miR-651-5p, hsa-miR-6891-5p, hsa-miR-8055,
hsa-miR-1250-3p, hsa-miR-365a-3p, hsa-miR-4693-5p, hsa-miR-499a-3p, hsa-miR-5682, hsa-miR-6752-5p, hsa-miR-660-3p, hsa-miR-3125, hsa-miR-3667-5p, hsa-miR-6769b-5p, hsa-miR-6732-5p, hsa-miR-6875-5p, hsa-miR-4528, hsa-miR-4294, hsa-miR-4635, hsa-miR-4672, hsa-miR-3651, hsa-miR-4262, hsa-miR-519c-3p, hsa-miR-3187-5p, hsa-miR-5703, hsa-miR-452-5p, hsa-miR-27b-3p, hsa-miR-1-5p, hsa-miR-4296,
hsa-miR-483-3p, hsa-miR-3120-5p, hsa-miR-7855-5p, hsa-miR-214-5p, hsa-miR-4714-3p, hsa-miR-3187-3p, hsa-miR-3164, hsa-miR-548ab, hsa-miR-6748-5p, hsa-miR-548am-3p, hsa-miR-20b-3p, hsa-miR-4698, hsa-miR-3684, hsa-miR-7152-5p, hsa-miR-223-3p, hsa-miR-30a-5p, hsa-miR-421, hsa-miR-1238-3p, hsa-miR-328-3p, hsa-miR-506-3p, hsa-miR-7157-3p, hsa-miR-5688, hsa-miR-4796-3p, hsa-miR-320c, hsa-miR-1183,
hsa-miR-499a-5p, hsa-miR-4691-3p, hsa-miR-629-5p, hsa-miR-205-3p, hsa-miR-6737-3p, hsa-miR-4755-3p, hsa-miR-877-5p, hsa-miR-423-5p, hsa-miR-4722-3p, hsa-miR-3919, hsa-miR-1304-3p, hsa-miR-519a-3p, hsa-miR-8073, hsa-miR-7109-3p, hsa-miR-650, hsa-miR-8071, hsa-miR-1470, hsa-miR-6877-5p, hsa-miR-4711-5p, hsa-miR-92a-3p, hsa-miR-93-5p, hsa-miR-1299, hsa-miR-613, hsa-miR-367-3p, hsa-miR-1976,
hsa-miR-410-3p, hsa-miR-6077, hsa-miR-1321, hsa-miR-1912-3p, hsa-miR-3153, hsa-miR-29b-3p, hsa-miR-6792-3p, hsa-miR-6858-5p, hsa-miR-4692, hsa-miR-3160-3p, hsa-miR-6868-3p, hsa-miR-136-5p, hsa-miR-2115-5p, hsa-miR-520f-3p, hsa-miR-3178, hsa-miR-6773-5p, hsa-miR-4436a, hsa-miR-3150b-3p, hsa-miR-146b-5p, hsa-miR-6881-5p, hsa-miR-573, hsa-miR-5581-5p, hsa-miR-4645-3p, hsa-miR-5590-3p, hsa-miR-4673,
hsa-miR-361-3p, hsa-miR-8085, hsa-miR-4709-5p, hsa-miR-4494, hsa-miR-4797-5p, hsa-miR-34b-3p, hsa-miR-548a-5p, hsa-miR-548ah-3p, hsa-miR-497-5p, hsa-miR-9500, hsa-miR-23a-3p, hsa-miR-519b-5p, hsa-miR-3198, hsa-miR-323b-3p, hsa-miR-34a-3p, hsa-miR-6074, hsa-miR-497-3p, hsa-miR-4749-3p, hsa-miR-153-5p, hsa-miR-452-3p, hsa-miR-6811-5p, hsa-miR-548ae-3p, hsa-miR-888-5p, hsa-miR-1277-3p, hsa-miR-548l,
hsa-miR-520h, hsa-miR-484, hsa-miR-3664-5p, hsa-miR-7-5p, hsa-miR-586, hsa-miR-548ai, hsa-miR-450a-1-3p, hsa-miR-6792-5p, hsa-miR-5681a, hsa-miR-4676-3p, hsa-miR-1266-5p, hsa-miR-4446-3p, hsa-miR-4794, hsa-miR-5683, hsa-miR-4489, hsa-miR-377-3p, hsa-miR-3529-5p, hsa-let-7d-5p, hsa-miR-4736, hsa-miR-516a-3p, hsa-miR-324-5p, hsa-miR-4774-3p, hsa-miR-608, hsa-miR-548j-5p, hsa-miR-7156-3p,
hsa-miR-3652, hsa-miR-374a-5p, hsa-miR-3617-5p, hsa-miR-2682-5p, hsa-miR-1295b-3p, hsa-miR-4648, hsa-miR-8054, hsa-miR-4306, hsa-miR-548x-5p, hsa-miR-4782-5p, hsa-miR-6858-3p, hsa-miR-6878-3p, hsa-miR-584-3p, hsa-miR-339-5p, hsa-miR-519c-5p, hsa-miR-323a-3p, hsa-miR-4674, hsa-miR-4446-5p, hsa-miR-4667-5p, hsa-miR-6851-5p, hsa-miR-575, hsa-miR-4723-3p, hsa-miR-6073, hsa-miR-3192-5p, hsa-miR-4517,
hsa-miR-4747-5p, hsa-miR-4313, hsa-miR-552-5p, hsa-miR-4522, hsa-miR-7705, hsa-miR-3667-3p, hsa-miR-3689b-5p, hsa-miR-17-5p, hsa-miR-3194-3p, hsa-miR-1224-3p, hsa-miR-335-5p, hsa-miR-92b-3p, hsa-miR-4538, hsa-miR-3691-3p, hsa-miR-30e-3p, hsa-miR-605-5p, hsa-miR-526b-5p, hsa-miR-4496, hsa-miR-5692b, hsa-miR-222-5p, hsa-miR-376c-3p, hsa-miR-193b-3p, hsa-miR-302c-5p, hsa-miR-3650, hsa-miR-6751-3p,
hsa-miR-130a-5p, hsa-miR-4667-3p, hsa-miR-181d-5p, hsa-miR-6731-3p, hsa-miR-190a-5p, hsa-miR-4769-3p, hsa-miR-4423-5p, hsa-miR-4771, hsa-miR-5189-5p, hsa-miR-3148, hsa-miR-6846-5p, hsa-miR-6720-3p, hsa-miR-106b-5p, hsa-miR-6882-5p, hsa-miR-182-5p, hsa-miR-4481, hsa-miR-548ap-5p, hsa-miR-642b-3p, hsa-miR-4693-3p, hsa-miR-139-5p, hsa-miR-4717-3p, hsa-miR-661, hsa-miR-29a-5p, hsa-miR-548aj-3p, hsa-miR-577,
hsa-miR-4769-5p, hsa-miR-148a-3p, hsa-miR-603, hsa-miR-4530, hsa-miR-328-5p, hsa-miR-514a-3p, hsa-miR-6816-5p, hsa-miR-155-3p, hsa-miR-2467-5p, hsa-miR-8084, hsa-miR-548as-5p, hsa-miR-619-5p, hsa-miR-4650-3p, hsa-miR-6777-3p, hsa-miR-654-5p, hsa-miR-6777-5p, hsa-miR-3529-3p, hsa-miR-491-5p, hsa-miR-6793-5p, hsa-miR-3620-3p, hsa-miR-3913-5p, hsa-miR-1910-3p, hsa-miR-8087, hsa-miR-6813-3p, hsa-miR-548k,
hsa-miR-6847-5p, hsa-miR-555, hsa-miR-643, hsa-miR-3688-3p, hsa-miR-548c-3p, hsa-miR-1304-5p, hsa-miR-3622b-3p, hsa-miR-4671-3p, hsa-miR-181d-3p, hsa-miR-1305, hsa-miR-6511a-5p, hsa-miR-4708-5p, hsa-miR-103a-3p, hsa-miR-223-5p, hsa-miR-6832-3p, hsa-miR-4712-3p, hsa-let-7c-5p, hsa-miR-6081, hsa-miR-548ay-5p, hsa-miR-486-3p, hsa-miR-4722-5p, hsa-miR-3679-5p, hsa-miR-184, hsa-miR-4499, hsa-miR-4265,
hsa-miR-383-5p, hsa-miR-523-5p, hsa-miR-203a-3p, hsa-miR-1249-5p, hsa-miR-8076, hsa-miR-6857-5p, hsa-miR-4760-3p, hsa-miR-4694-5p, hsa-miR-548ar-5p, hsa-miR-5589-5p, hsa-miR-425-3p, hsa-miR-6828-5p, hsa-miR-4784, hsa-miR-892c-5p, hsa-miR-6799-5p, hsa-miR-4725-3p, hsa-miR-1180-3p, hsa-miR-548am-5p, hsa-miR-4434, hsa-miR-6832-5p, hsa-miR-1297, hsa-miR-6880-5p, hsa-miR-449c-5p, hsa-miR-762, hsa-miR-6866-3p,
hsa-miR-5701, hsa-miR-330-3p, hsa-miR-519a-5p, hsa-miR-3154, hsa-miR-627-3p, hsa-let-7b-5p, hsa-miR-4437, hsa-miR-6840-3p, hsa-miR-6890-3p, hsa-miR-486-5p, hsa-miR-4656, hsa-miR-615-3p, hsa-miR-5008-3p, hsa-miR-6512-3p, hsa-miR-132-3p, hsa-miR-143-5p, hsa-miR-29a-3p, hsa-let-7g-5p, hsa-miR-539-5p, hsa-miR-379-5p, hsa-miR-501-3p, hsa-miR-4706, hsa-miR-216b-5p, hsa-let-7a-2-3p, hsa-miR-6797-5p,
hsa-miR-548ao-3p, hsa-miR-198, hsa-miR-1972, hsa-miR-6866-5p, hsa-miR-8083, hsa-miR-6771-5p, hsa-miR-6802-3p, hsa-miR-6892-3p, hsa-miR-591, hsa-miR-4457, hsa-miR-1184, hsa-miR-6877-3p, hsa-miR-20b-5p, hsa-miR-6806-5p, hsa-miR-1207-5p, hsa-miR-1185-5p, hsa-miR-1277-5p, hsa-miR-5196-3p, hsa-miR-194-5p, hsa-miR-125b-5p, hsa-miR-5008-5p, hsa-miR-4764-5p, hsa-miR-337-3p, hsa-miR-6879-5p, hsa-miR-4487,
hsa-miR-6514-5p, hsa-miR-1537-3p, hsa-miR-510-5p, hsa-miR-6089, hsa-miR-922, hsa-miR-570-5p, hsa-miR-934, hsa-miR-455-3p, hsa-miR-642b-5p, hsa-miR-6506-5p, hsa-miR-3928-3p, hsa-miR-3679-3p, hsa-miR-4763-3p, hsa-miR-548g-3p, hsa-miR-662, hsa-miR-5693, hsa-miR-10b-5p, hsa-miR-6759-3p, hsa-miR-1915-3p, hsa-miR-8060, hsa-miR-579-3p, hsa-miR-200b-3p, hsa-miR-3714, hsa-miR-5702, hsa-miR-3135a,
hsa-miR-142-5p, hsa-miR-301b-5p, hsa-miR-1233-5p, hsa-miR-585-5p, hsa-miR-623, hsa-miR-646, hsa-miR-4668-5p, hsa-miR-3689b-3p, hsa-miR-409-3p, hsa-miR-25-5p, hsa-miR-485-3p, hsa-miR-1281, hsa-miR-3064-5p, hsa-miR-520c-3p, hsa-miR-130a-3p, hsa-miR-384, hsa-miR-4464, hsa-miR-6765-3p, hsa-miR-3973, hsa-miR-203b-3p, hsa-miR-6842-3p, hsa-miR-527, hsa-miR-7160-5p, hsa-miR-129-5p, hsa-miR-766-3p,
hsa-miR-6724-5p, hsa-miR-4707-3p, hsa-miR-7107-5p, hsa-miR-5580-3p, hsa-miR-6783-5p, hsa-miR-103b, hsa-miR-4680-5p, hsa-miR-520a-5p, hsa-miR-2392, hsa-miR-2114-3p, hsa-miR-6511b-5p, hsa-miR-6720-5p, hsa-miR-186-3p, hsa-miR-7843-5p, hsa-miR-6893-5p, hsa-miR-4524a-3p, hsa-miR-4251, hsa-miR-140-5p, hsa-miR-5583-5p, hsa-miR-25-3p, hsa-miR-3685, hsa-miR-4659b-3p, hsa-miR-216a-3p, hsa-miR-33b-5p, hsa-miR-3191-3p,
hsa-miR-548av-3p, hsa-miR-5700, hsa-miR-3147, hsa-miR-6805-5p, hsa-miR-15b-5p, hsa-miR-4704-5p, hsa-miR-6867-5p, hsa-miR-4467, hsa-miR-3922-3p, hsa-miR-133b, hsa-miR-665, hsa-miR-6894-5p, hsa-miR-518e-5p, hsa-miR-4647, hsa-miR-4514, hsa-miR-548s, hsa-miR-342-3p, hsa-miR-455-5p, hsa-miR-4708-3p, hsa-miR-376b-3p, hsa-miR-2276-5p, hsa-miR-185-5p, hsa-miR-551b-5p, hsa-miR-6090, hsa-miR-5586-3p,
hsa-miR-6829-3p, hsa-miR-4699-3p, hsa-miR-6796-3p, hsa-miR-448, hsa-miR-4500, hsa-miR-1252-3p, hsa-miR-642a-5p, hsa-miR-4740-3p, hsa-miR-520c-5p, hsa-miR-892c-3p, hsa-miR-30c-2-3p, hsa-miR-26b-5p, hsa-miR-4443, hsa-miR-7515, hsa-miR-192-5p, hsa-miR-4779, hsa-miR-4757-5p, hsa-miR-3689a-5p, hsa-miR-4632-5p, hsa-miR-2467-3p, hsa-miR-499b-3p, hsa-miR-30c-1-3p, hsa-miR-548q, hsa-miR-6864-3p, hsa-miR-380-3p,
hsa-miR-5191, hsa-miR-3921, hsa-miR-23c, hsa-miR-4668-3p, hsa-miR-6507-5p, hsa-miR-4483, hsa-miR-30e-5p, hsa-miR-758-3p, hsa-miR-5006-5p, hsa-miR-145-5p, hsa-miR-4703-3p, hsa-miR-28-5p, hsa-miR-670-3p, hsa-miR-6859-5p, hsa-miR-941, hsa-miR-3614-5p, hsa-miR-6854-5p, hsa-miR-514b-3p, hsa-miR-567, hsa-miR-6879-3p, hsa-miR-4451, hsa-miR-4484, hsa-miR-545-3p, hsa-miR-4516, hsa-miR-593-5p,
hsa-miR-340-3p, hsa-miR-7161-5p, hsa-miR-644a, hsa-miR-5690, hsa-miR-4724-3p, hsa-miR-219a-2-3p, hsa-miR-3646, hsa-miR-6742-3p, hsa-miR-519d-5p, hsa-miR-302a-3p, hsa-miR-186-5p, hsa-miR-4726-5p, hsa-miR-6753-5p, hsa-miR-6784-5p, hsa-miR-509-5p, hsa-miR-5692c, hsa-miR-541-3p, hsa-miR-3915, hsa-miR-197-5p, hsa-miR-6514-3p, hsa-miR-500a-5p, hsa-miR-361-5p, hsa-miR-7704, hsa-miR-4297, hsa-miR-4786-3p,
hsa-miR-6805-3p, hsa-miR-210-5p, hsa-miR-30b-3p, hsa-miR-6715b-3p, hsa-miR-495-5p, hsa-miR-3674, hsa-miR-6750-3p, hsa-miR-7157-5p, hsa-miR-6513-5p, hsa-miR-18a-5p, hsa-miR-7977, hsa-miR-1913, hsa-miR-891a-3p, hsa-miR-8067, hsa-miR-3141, hsa-miR-3613-3p, hsa-miR-6800-5p, hsa-miR-4293, hsa-miR-6801-5p, hsa-miR-1255a, hsa-miR-3127-5p, hsa-miR-6833-3p, hsa-miR-3942-3p, hsa-miR-6499-3p, hsa-miR-548p,
hsa-miR-6501-5p, hsa-miR-6890-5p, hsa-miR-4738-3p, hsa-miR-4257, hsa-miR-449b-5p, hsa-miR-154-5p, hsa-miR-7106-5p, hsa-miR-6080, hsa-miR-6768-3p, hsa-miR-6847-3p, hsa-miR-513a-3p, hsa-miR-6735-5p, hsa-miR-4480, hsa-miR-6785-5p, hsa-miR-7110-5p, hsa-miR-518a-5p, hsa-miR-7703, hsa-miR-612, hsa-miR-30a-3p, hsa-miR-767-5p, hsa-miR-4639-3p, hsa-miR-210-3p, hsa-miR-3074-5p, hsa-miR-4640-5p, hsa-miR-4651,
hsa-miR-4793-5p, hsa-miR-873-5p, hsa-miR-301a-3p, hsa-miR-500a-3p, hsa-miR-4749-5p, hsa-miR-548aj-5p, hsa-miR-31-5p, hsa-miR-520a-3p, hsa-miR-7150, hsa-miR-1294, hsa-miR-6837-3p, hsa-miR-548ad-5p, hsa-miR-6842-5p, hsa-miR-4535, hsa-miR-653-5p, hsa-miR-5587-3p, hsa-miR-4762-5p, hsa-miR-302e, hsa-miR-320b, hsa-miR-1265, hsa-miR-6071, hsa-miR-1287-5p, hsa-miR-5697, hsa-miR-6132, hsa-miR-6732-3p,
hsa-miR-4533, hsa-miR-548j-3p, hsa-miR-1205, hsa-miR-371b-5p, hsa-miR-3681-5p, hsa-miR-708-5p, hsa-miR-3925-5p, hsa-miR-1260b, hsa-miR-5696, hsa-miR-4261, hsa-miR-4292, hsa-miR-4777-5p, hsa-miR-195-5p, hsa-miR-4681, hsa-miR-431-5p, hsa-miR-19a-3p, hsa-miR-1273h-5p, hsa-miR-6823-5p, hsa-miR-6873-5p, hsa-miR-10a-3p, hsa-miR-23a-5p, hsa-miR-4731-5p, hsa-miR-5591-5p, hsa-miR-7847-3p, hsa-miR-4458,
hsa-miR-4744, hsa-miR-544b, hsa-miR-3659, hsa-miR-324-3p, hsa-miR-6848-5p, hsa-miR-3922-5p, hsa-miR-4435, hsa-miR-6513-3p, hsa-miR-1273h-3p, hsa-miR-4770, hsa-miR-548ag, hsa-miR-5192, hsa-miR-101-5p, hsa-miR-5589-3p, hsa-miR-4662a-3p, hsa-miR-331-3p, hsa-miR-4710, hsa-miR-4715-3p, hsa-miR-545-5p, hsa-miR-570-3p, hsa-miR-1255b-2-3p, hsa-miR-1228-5p, hsa-miR-211-5p, hsa-miR-4662a-5p, hsa-miR-6756-3p,
hsa-miR-205-5p, hsa-miR-1285-3p, hsa-miR-676-5p, hsa-miR-4763-5p, hsa-miR-30b-5p, hsa-miR-8070, hsa-miR-466, hsa-miR-920, hsa-miR-3134, hsa-miR-3202, hsa-miR-1827, hsa-miR-513c-3p, hsa-miR-4755-5p, hsa-miR-3163, hsa-miR-6838-5p, hsa-miR-3129-3p, hsa-miR-548g-5p, hsa-miR-548o-5p, hsa-miR-5704, hsa-miR-3166, hsa-miR-3145-5p, hsa-miR-518c-5p, hsa-miR-6844, hsa-miR-552-3p, hsa-miR-6883-5p,
hsa-miR-6849-3p, hsa-miR-3121-3p, hsa-miR-4505, hsa-miR-4714-5p, hsa-miR-6500-3p, hsa-miR-524-5p, hsa-miR-148a-5p, hsa-miR-1178-5p, hsa-miR-4737, hsa-miR-3622b-5p, hsa-miR-495-3p, hsa-miR-3612, hsa-miR-3622a-3p, hsa-miR-6745, hsa-miR-3929, hsa-miR-29c-3p, hsa-miR-578, hsa-miR-3934-5p, hsa-miR-4795-5p, hsa-miR-4670-3p, hsa-miR-7151-3p, hsa-miR-6515-3p, hsa-miR-6818-3p, hsa-miR-301b-3p, hsa-miR-1306-5p,
hsa-miR-1293, hsa-miR-3671, hsa-let-7f-2-3p, hsa-miR-6765-5p, hsa-miR-5193, hsa-miR-302b-3p, hsa-miR-30c-5p, hsa-miR-4493, hsa-miR-664a-5p, hsa-miR-4684-5p, hsa-miR-6814-5p, hsa-miR-3680-5p, hsa-miR-6836-3p, hsa-miR-6755-5p, hsa-miR-181c-5p, hsa-miR-373-5p, hsa-miR-513a-5p, hsa-miR-3911, hsa-miR-548ae-5p, hsa-miR-4691-5p, hsa-miR-6128, hsa-miR-559, hsa-miR-5587-5p, hsa-miR-424-5p, hsa-miR-4742-3p,
hsa-miR-4280, hsa-miR-4282, hsa-miR-6834-5p, hsa-miR-105-5p, hsa-miR-548y, hsa-miR-454-3p, hsa-miR-5093, hsa-miR-4310, hsa-miR-4743-3p, hsa-miR-4733-3p, hsa-miR-548h-5p, hsa-miR-27b-5p, hsa-miR-6837-5p, hsa-miR-190b-5p, hsa-miR-6780b-5p, hsa-miR-3689e, hsa-miR-7849-3p, hsa-miR-296-5p, hsa-miR-4707-5p, hsa-miR-1303, hsa-miR-4309, hsa-miR-574-5p, hsa-miR-411-3p, hsa-miR-125a-3p, hsa-miR-22-5p,
hsa-miR-302c-3p, hsa-miR-300, hsa-miR-1255b-5p, hsa-miR-4308, hsa-miR-6817-3p, hsa-miR-485-5p, hsa-miR-4329, hsa-miR-6130, hsa-miR-711, hsa-miR-3122, hsa-miR-6730-5p, hsa-miR-2682-3p, hsa-miR-769-3p, hsa-miR-219a-1-3p, hsa-miR-374b-3p, hsa-miR-4804-5p, hsa-miR-4645-5p, hsa-miR-663a, hsa-miR-7106-3p, hsa-let-7g-3p, hsa-miR-126-5p, hsa-miR-6808-5p, hsa-miR-548bb-5p, hsa-miR-133a-3p, hsa-miR-7162-5p,
hsa-miR-345-5p, hsa-miR-130b-5p, hsa-miR-624-3p, hsa-miR-181a-5p, hsa-miR-1307-3p, hsa-miR-3690, hsa-miR-520e-3p, hsa-miR-4455, hsa-miR-6758-5p, hsa-miR-6744-3p, hsa-miR-1225-3p, hsa-miR-191-3p, hsa-miR-1251-5p, hsa-miR-3689a-3p, hsa-miR-224-5p, hsa-miR-219b-3p, hsa-miR-6820-3p, hsa-miR-6504-3p, hsa-miR-6813-5p, hsa-miR-4314, hsa-miR-1258, hsa-miR-146a-3p, hsa-miR-2115-3p, hsa-miR-6807-5p, hsa-miR-33a-3p,
hsa-miR-548aq-5p, hsa-miR-363-5p, hsa-miR-4254, hsa-miR-6895-3p, hsa-miR-4654, hsa-miR-7158-3p, hsa-miR-4768-3p, hsa-miR-548f-5p, hsa-miR-505-5p, hsa-miR-6835-3p, hsa-miR-526b-3p, hsa-miR-4537, hsa-miR-4295, hsa-miR-506-5p, hsa-miR-764, hsa-miR-4683, hsa-miR-4325, hsa-miR-568, hsa-miR-6083, hsa-miR-6746-5p, hsa-miR-28-3p, hsa-miR-548ah-5p, hsa-miR-5011-5p, hsa-miR-6124, hsa-miR-1237-3p,
hsa-miR-5571-5p, hsa-miR-576-3p, hsa-miR-3619-3p, hsa-miR-6881-3p, hsa-miR-24-2-5p, hsa-miR-5698, hsa-miR-4482-5p, hsa-miR-4676-5p, hsa-miR-3666, hsa-miR-600, hsa-miR-6821-3p, hsa-miR-4732-5p, hsa-miR-512-3p, hsa-miR-135a-5p, hsa-miR-519b-3p, hsa-miR-3916, hsa-miR-8079, hsa-let-7e-5p, hsa-miR-940, hsa-miR-744-3p, hsa-miR-24-1-5p, hsa-miR-1247-3p, hsa-miR-6848-3p, hsa-miR-6516-3p, hsa-miR-4326,
hsa-miR-6754-3p, hsa-miR-188-5p, hsa-miR-6804-3p, hsa-miR-498-5p, hsa-miR-4759, hsa-miR-6843-3p, hsa-miR-3941, hsa-miR-550b-3p, hsa-miR-4644, hsa-miR-548au-5p, hsa-miR-3126-3p, hsa-miR-5583-3p, hsa-miR-221-3p, hsa-miR-6895-5p, hsa-miR-4772-5p, hsa-miR-4781-3p, hsa-miR-503-5p, hsa-miR-548i, hsa-miR-6749-3p, hsa-miR-548x-3p, hsa-miR-4316, hsa-miR-3180, hsa-miR-548an, hsa-miR-514a-5p, hsa-miR-936,
hsa-miR-150-5p, hsa-miR-6838-3p, hsa-miR-4468, hsa-miR-513b-5p, hsa-miR-193a-3p, hsa-miR-3611, hsa-miR-4653-5p, hsa-miR-1288-5p, hsa-miR-6759-5p, hsa-miR-3162-3p, hsa-miR-19b-3p, hsa-miR-1245a, hsa-miR-30d-3p, hsa-miR-26a-2-3p, hsa-miR-6810-3p, hsa-miR-502-3p, hsa-miR-3675-5p, hsa-miR-7154-3p, hsa-miR-3910, hsa-miR-4646-5p, hsa-miR-3686, hsa-miR-17-3p, hsa-miR-590-3p, hsa-miR-6763-3p, hsa-miR-4450,
hsa-miR-374c-5p, hsa-miR-3127-3p, hsa-miR-3190-5p, hsa-miR-6801-3p, hsa-miR-146a-5p, hsa-miR-4709-3p, hsa-miR-4430, hsa-miR-6827-3p, hsa-miR-616-5p, hsa-miR-3616-5p, hsa-miR-10a-5p, hsa-miR-21-5p, hsa-miR-3129-5p, hsa-miR-4768-5p, hsa-miR-6791-3p, hsa-miR-140-3p, hsa-miR-599, hsa-miR-122-5p, hsa-miR-3678-3p, hsa-miR-3120-3p, hsa-miR-3185, hsa-miR-149-5p, hsa-miR-15b-3p, hsa-miR-101-3p, hsa-miR-3689c,
hsa-miR-744-5p, hsa-miR-3173-3p, hsa-miR-450a-5p, hsa-miR-7113-5p, hsa-miR-628-5p, hsa-miR-326, hsa-miR-96-5p, hsa-miR-6791-5p, hsa-miR-539-3p, hsa-miR-6823-3p, hsa-miR-3160-5p, hsa-miR-1298-5p, hsa-miR-587, hsa-miR-378a-3p, hsa-miR-3664-3p, hsa-miR-5009-3p, hsa-miR-658, hsa-miR-6841-3p, hsa-miR-4756-3p, hsa-miR-15a-3p, hsa-miR-4638-5p, hsa-miR-153-3p, hsa-miR-138-2-3p, hsa-miR-125a-5p, hsa-miR-194-3p,
hsa-miR-3155b, hsa-miR-5197-3p, hsa-miR-4463, hsa-miR-4453, hsa-miR-106a-5p, hsa-miR-3978, hsa-miR-4649-3p, hsa-miR-4271, hsa-miR-6827-5p, hsa-miR-193a-5p, hsa-miR-4485-5p, hsa-miR-3188, hsa-miR-1276, hsa-miR-4307, hsa-miR-5000-3p, hsa-miR-6086, hsa-miR-126-3p, hsa-miR-4426, hsa-miR-4775, hsa-miR-520b-3p, hsa-miR-378g, hsa-miR-3117-3p, hsa-miR-558, hsa-miR-5695, hsa-miR-4436b-3p,
hsa-miR-5089-5p, hsa-miR-3975, hsa-miR-372-3p, hsa-miR-6766-5p, hsa-miR-583, hsa-miR-1911-3p, hsa-miR-494-3p, hsa-miR-6165, hsa-miR-548ba, hsa-miR-1267, hsa-miR-369-3p, hsa-miR-3135b, hsa-miR-218-5p, hsa-miR-2116-5p, hsa-miR-487b-5p, hsa-miR-636, hsa-miR-4526, hsa-miR-3182, hsa-miR-651-3p, hsa-miR-6824-5p, hsa-miR-383-3p, hsa-miR-5691, hsa-miR-6127, hsa-miR-6734-3p, hsa-miR-548d-5p,
hsa-miR-1284, hsa-miR-664b-3p, hsa-miR-208a-3p, hsa-miR-4531, hsa-miR-6508-5p, hsa-miR-4511, hsa-miR-582-5p, hsa-miR-6760-5p, hsa-miR-4486, hsa-miR-30d-5p, hsa-miR-3116, hsa-miR-340-5p, hsa-miR-18b-5p, hsa-miR-548n, hsa-miR-765, hsa-miR-4330, hsa-miR-6804-5p, hsa-miR-181b-5p, hsa-miR-5187-5p, hsa-miR-548w, hsa-miR-3605-5p, hsa-miR-6796-5p, hsa-miR-3184-5p, hsa-miR-381-5p, hsa-miR-6774-5p,
hsa-miR-6885-3p, hsa-miR-3176, hsa-miR-34a-5p, hsa-miR-635, hsa-miR-378a-5p, hsa-miR-433-3p, hsa-miR-99a-5p, hsa-miR-6516-5p, hsa-miR-501-5p, hsa-miR-206, hsa-miR-4724-5p, hsa-miR-4495, hsa-miR-376a-3p, hsa-miR-4753-3p, hsa-miR-6501-3p, hsa-miR-107, hsa-miR-1224-5p, hsa-miR-449a, hsa-miR-4802-3p, hsa-miR-106a-3p, hsa-miR-215-5p, hsa-miR-6788-5p, hsa-miR-1908-5p, hsa-miR-4518, hsa-miR-4465,
hsa-miR-98-5p, hsa-miR-1-3p, hsa-miR-6849-5p, hsa-miR-302d-3p, hsa-miR-3689f, hsa-miR-620, hsa-miR-2054, hsa-miR-4659a-3p, hsa-miR-5196-5p, hsa-miR-6885-5p, hsa-miR-622, hsa-miR-516b-5p, hsa-miR-4700-5p, hsa-miR-6764-5p, hsa-miR-3155a, hsa-miR-1324, hsa-miR-520d-5p, hsa-miR-4328, hsa-miR-212-5p, hsa-miR-3133, hsa-miR-151a-3p, hsa-miR-6787-3p, hsa-miR-1236-3p, hsa-miR-4745-5p, hsa-miR-1270,
hsa-miR-4726-3p, hsa-miR-375-3p, hsa-miR-4510, hsa-miR-7153-5p, hsa-miR-6888-3p, hsa-miR-190a-3p, hsa-miR-4662b, hsa-miR-27a-3p, hsa-miR-4474-5p, hsa-miR-550b-2-5p, hsa-miR-6744-5p, hsa-miR-7152-3p, hsa-miR-6133, hsa-miR-1185-1-3p, hsa-miR-4728-5p, hsa-miR-3183, hsa-miR-6727-3p, hsa-miR-148b-5p, hsa-miR-6780a-3p, hsa-miR-892b, hsa-miR-3925-3p, hsa-miR-7154-5p, hsa-miR-6861-5p, hsa-miR-6512-5p, hsa-miR-367-5p,
hsa-miR-4469, hsa-miR-6733-5p, hsa-miR-155-5p, hsa-miR-548aw, hsa-miR-3169, hsa-miR-660-5p, hsa-miR-363-3p, hsa-miR-525-5p, hsa-miR-4789-5p, hsa-miR-589-5p, hsa-miR-1251-3p, hsa-miR-5584-5p, hsa-miR-4650-5p, hsa-miR-645, hsa-miR-4274, hsa-miR-4653-3p, hsa-miR-1182, hsa-miR-548ak, hsa-miR-6781-3p, hsa-miR-6778-5p, hsa-miR-522-3p, hsa-miR-3161, hsa-miR-4689, hsa-miR-7111-3p, hsa-miR-1244,
hsa-miR-3126-5p, hsa-miR-6894-3p, hsa-miR-4477a, hsa-miR-3152-5p, hsa-miR-204-5p, hsa-miR-6830-5p, hsa-miR-1234-3p, hsa-miR-630, hsa-miR-4438, hsa-miR-6770-5p, hsa-miR-128-3p, hsa-miR-3926, hsa-miR-4695-5p, hsa-miR-6825-5p, hsa-miR-3165, hsa-miR-6888-5p, hsa-miR-3927-5p, hsa-miR-6811-3p, hsa-miR-3692-5p, hsa-miR-5739, hsa-miR-4252, hsa-miR-4266, hsa-miR-548b-5p, hsa-miR-3660, hsa-miR-7110-3p,
hsa-miR-3180-3p, hsa-miR-4756-5p, hsa-miR-518d-5p, hsa-miR-4751, hsa-miR-6771-3p, hsa-miR-5692a, hsa-miR-138-5p, hsa-miR-5003-5p, hsa-miR-199a-3p, hsa-miR-222-3p, hsa-miR-1295b-5p, hsa-miR-4753-5p, hsa-miR-4277, hsa-miR-488-5p, hsa-miR-4767, hsa-miR-6819-3p, hsa-miR-6874-3p, hsa-miR-4793-3p, hsa-miR-1266-3p, hsa-miR-3139, hsa-miR-3663-3p, hsa-miR-6739-5p, hsa-miR-423-3p, hsa-miR-3609, hsa-miR-6769a-5p,
hsa-miR-588, hsa-miR-372-5p, hsa-miR-5586-5p, hsa-miR-4789-3p, hsa-miR-5706, hsa-miR-6757-5p, hsa-miR-371a-5p, hsa-miR-185-3p, hsa-miR-5189-3p, hsa-miR-504-3p, hsa-miR-6875-3p, hsa-miR-6079, hsa-miR-411-5p, hsa-miR-4776-3p, hsa-miR-137-3p, hsa-miR-130b-3p, hsa-miR-3934-3p, hsa-miR-3180-5p, hsa-miR-561-5p, hsa-miR-6726-5p, hsa-miR-640, hsa-miR-526a-5p, hsa-miR-18a-3p, hsa-miR-24-3p, hsa-miR-4716-5p,
hsa-miR-4750-3p, hsa-miR-6783-3p, hsa-miR-483-5p, hsa-miR-208b-3p, hsa-miR-335-3p, hsa-miR-1248, hsa-miR-8485, hsa-miR-374b-5p, hsa-miR-3179, hsa-miR-4534, hsa-miR-1207-3p, hsa-miR-6856-5p, hsa-miR-6721-5p, hsa-miR-122b-5p, hsa-miR-204-3p, hsa-miR-6876-5p, hsa-miR-8089, hsa-miR-1227-3p, hsa-miR-5585-3p, hsa-miR-373-3p, hsa-miR-4772-3p, hsa-miR-6510-3p, hsa-miR-4322, hsa-miR-877-3p, hsa-miR-450b-5p,
hsa-miR-503-3p, hsa-miR-4279, hsa-miR-329-3p, hsa-miR-6776-3p, hsa-miR-3196, hsa-miR-16-5p, hsa-miR-3606-3p, hsa-miR-4433a-3p, hsa-miR-6889-5p, hsa-miR-22-3p, hsa-miR-7854-3p, hsa-miR-4425, hsa-miR-4524b-3p, hsa-miR-202-5p, hsa-miR-513b-3p, hsa-miR-5689, hsa-miR-26a-5p, hsa-miR-8082, hsa-miR-34c-5p, hsa-miR-1252-5p, hsa-miR-1228-3p, hsa-miR-26a-1-3p, hsa-miR-125b-2-3p, hsa-miR-6831-5p, hsa-miR-93-3p,
hsa-miR-615-5p, hsa-miR-548c-5p, hsa-miR-4725-5p, hsa-miR-365b-3p, hsa-miR-7155-5p, hsa-miR-197-3p, hsa-miR-3940-3p, hsa-miR-1253, hsa-miR-297, hsa-miR-3175, hsa-miR-5001-3p, hsa-miR-5591-3p, hsa-miR-298, hsa-miR-6878-5p, hsa-miR-508-3p, hsa-miR-520d-3p, hsa-miR-1199-5p, hsa-miR-4641, hsa-miR-4717-5p, hsa-miR-4418, hsa-miR-6787-5p, hsa-miR-548aq-3p, hsa-miR-143-3p, hsa-miR-6085, hsa-miR-6793-3p,
hsa-miR-6883-3p, hsa-miR-4478, hsa-miR-301a-5p, hsa-miR-1261, hsa-miR-6728-5p, hsa-miR-6780a-5p, hsa-miR-509-3-5p, hsa-miR-9-5p, hsa-miR-519d-3p, hsa-miR-766-5p, hsa-miR-196b-5p, hsa-let-7i-5p, hsa-miR-607, hsa-miR-4748, hsa-miR-6884-5p, hsa-miR-6852-5p, hsa-miR-6865-3p, hsa-miR-202-3p, hsa-miR-6809-3p, hsa-miR-199b-5p, hsa-miR-379-3p, hsa-miR-449b-3p, hsa-miR-6502-3p, hsa-miR-5006-3p, hsa-miR-20a-5p,
hsa-miR-3124-3p, hsa-miR-1468-3p, hsa-let-7a-5p, hsa-miR-429, hsa-miR-1185-2-3p, hsa-miR-6770-3p, hsa-miR-296-3p, hsa-miR-522-5p, hsa-miR-4680-3p, hsa-miR-769-5p, hsa-miR-6790-3p, hsa-miR-3617-3p, hsa-miR-887-5p, hsa-miR-362-3p, hsa-miR-144-3p, hsa-miR-100-5p, hsa-miR-590-5p, hsa-miR-412-3p, hsa-miR-5684, hsa-miR-6882-3p, hsa-miR-5582-5p, hsa-miR-4286, hsa-miR-1909-3p, hsa-miR-3681-3p, hsa-miR-216b-3p,
hsa-miR-4503, hsa-miR-3918, hsa-let-7a-3p, hsa-miR-641, hsa-miR-5699-3p, hsa-miR-32-5p, hsa-miR-516b-3p, hsa-miR-8063, hsa-miR-891b, hsa-miR-6088, hsa-miR-593-3p, hsa-miR-451a, hsa-miR-92a-2-5p, hsa-miR-629-3p, hsa-miR-7162-3p, hsa-miR-3927-3p, hsa-miR-2117, hsa-miR-142-3p, hsa-miR-6729-5p, hsa-miR-942-5p, hsa-miR-4256, hsa-miR-3924, hsa-miR-3672, hsa-miR-4284, hsa-miR-6836-5p,
hsa-miR-4432, hsa-miR-4700-3p, hsa-miR-548m, hsa-miR-224-3p, hsa-miR-4476, hsa-miR-193b-5p, hsa-miR-6778-3p, hsa-miR-605-3p, hsa-miR-1233-3p, hsa-miR-7158-5p, hsa-miR-1278, hsa-miR-3130-5p, hsa-miR-6826-5p, hsa-miR-4735-3p, hsa-miR-149-3p, hsa-miR-3658, hsa-miR-6747-3p, hsa-miR-548e-5p, hsa-miR-4776-5p, hsa-miR-4778-3p, hsa-miR-520g-3p, hsa-miR-548u, hsa-miR-6756-5p, hsa-miR-376a-2-5p, hsa-miR-1285-5p,
hsa-miR-4283, hsa-miR-6780b-3p, hsa-miR-4786-5p, hsa-miR-3621, hsa-miR-6779-5p, hsa-miR-6731-5p, hsa-miR-6504-5p, hsa-miR-23b-3p, hsa-miR-1289, hsa-miR-6845-3p, hsa-miR-3662
